Organism: Xenopus tropicalis
Source: Gene Ontology annotations
Aspect: biological process
Evidence codes: IBA biological aspect of ancestor; IEA electronic annotation

Genes annotated directly (1):
- kat7 (lysine acetyltransferase 7): acts upstream of or within, IEA

Genes annotated directly: involved in, IBA (4):
atad2b, fam47e, wdr5, atad2

Further genes annotated to more specific terms (1):
- tet3 (tet methylcytosine dioxygenase 3)

GO term: transcription initiation-coupled chromatin remodeling
An epigenetic mechanism of regulation of gene expression that involves chromatin remodeling to capacitate gene expression by either modifying the chromatin fiber, the nucleosomal histones, or the DNA.
Identifier: GO:0045815
Synonyms: chromatin-mediated maintenance of transcription; epigenetic maintenance of chromatin in transcription-competent conformation; maintenance of chromatin in transcription-competent conformation; transciptional initiation-coupled chromatin remodeling; transcription initiation coupled chromatin remodeling; transcription initiation coupled chromatin remodelling
Parent terms: is a positive regulation of gene expression, epigenetic; part of transcription initiation at RNA polymerase II promoter
Child terms with annotated genes: positive regulation of gene expression via chromosomal CpG island demethylation (1)
